Disease: progressive myoclonus epilepsy 1A
Species: Danio rerio
Database: Alliance of Genome Resources disease annotations
Description: An Unverricht-Lundborg syndrome that has material basis in homozygous or compound heterozygous in the CSTB gene on chromosome 21q22.3.
Identifier: DOID:0111452
Synonyms: EPM1A
Parent terms: is a autosomal recessive disease; is a Unverricht-Lundborg syndrome
Evidence codes: IEA electronic annotation

Associated genes (3):
- cst14a.1 (cystatin 14a, tandem duplicate 1): implicated via orthology, IEA based on CSTB (Hsa)
- cst14a.2 (cystatin 14a, tandem duplicate 2): implicated via orthology, IEA based on CSTB (Hsa)
- cst14b.1 (cystatin 14b, tandem duplicate 1): implicated via orthology, IEA based on CSTB (Hsa)
